Organism: Rattus norvegicus
Source: Gene Ontology annotations
Aspect: biological process
Evidence codes: ISO sequence orthology; ISS sequence or structural similarity

Genes annotated directly (1):
- Tfap2a (transcription factor AP-2 alpha): involved in, ISS; ISO

GO term: optic cup structural organization
The process that contributes to creating the structural organization of the optic cup. This process pertains to the physical shaping of the rudimentary structure.
Identifier: GO:0003409
Synonyms: optic cup structural organisation
Parent terms: is a anatomical structure arrangement; part of optic cup morphogenesis involved in camera-type eye development
